1-alpha,25-dihydroxyvitamin D3 24-hydroxylase activity
Gallus gallus, Gene Ontology annotations

Catalysis of the hydroxylation of C-24 of 1-alpha,25-hydroxycholecalciferol (25-hydroxyvitamin D3; calcitriol).

Identifier: GO:0030342
Synonyms: 1,25-(OH)2D3 24-hydroxylase activity; calcitriol 24-hydroxylase activity
Parent terms: is a vitamin D 24-hydroxylase activity
Aspect: molecular function
Evidence codes: IEA electronic annotation

Genes annotated directly (1):
- CYP24A1 (cytochrome P450 family 24 subfamily A member 1): enables, IEA
